regulation of DNA damage checkpoint
Drosophila melanogaster, Gene Ontology annotations

Any process that modulates the frequency, rate or extent of a DNA damage checkpoint.

Identifier: GO:2000001
Parent terms: is a regulation of cellular response to stress; is a regulation of cell cycle checkpoint
Regulates: regulates DNA damage checkpoint signaling
Child terms with annotated genes: negative regulation of DNA damage checkpoint (1)
Aspect: biological process
Evidence codes: IMP mutant phenotype

Genes annotated directly (1):
- Lpin (Lipin): involved in, IMP PMID:31277421

Further genes annotated to more specific terms (1):
- armi (armitage)
